# nucleolus

Organism: Homo sapiens
Source: Harmonizome dataset GO Cellular Component Annotations 2023
Set type: cellular component
Association: gene-cellular component associations from curated gene annotations
Measurement: association by literature curation

A small, dense body one or more of which are present in the nucleus of eukaryotic cells. It is rich in RNA and protein, is not bounded by a limiting membrane, and is not seen during mitosis. Its prime function is the transcription of the nucleolar DNA into 45S ribosomal-precursor RNA, the processing of this RNA into 5.8S, 18S, and 28S components of ribosomal RNA, and the association of these components with 5S RNA and proteins synthesized outside the nucleolus. This association results in the formation of ribonucleoprotein precursors; these pass into the cytoplasm and mature into the 40S and 60S subunits of the ribosome. (Gene Ontology, GO_0005730)

Genes (772):
HSD3B1 ZNF354A SHQ1 CHP2 RPS13 ADAR STAG3 MAK16 UTP15 LARP4B SUB1 E2F8 SNAPC5 SAPCD2 NLE1 ETV4 NUP153 MRTO4 DYNLT4 AEN SNAPC1 RARS1 EEF1E1 CENPH HDHD3
HTD2 H1-8 CAMTA1 GPATCH4 RRP9 ELP3 FBXO11 PIN4 PLK4 IER5 NOL10 URB2 ZNF771 BOP1 SDCBP2 MRPS9 NOL12 NLRP5 CDC6 ACADVL C2CD4A TCIM GNL3L LIN28A PNO1
TULP3 NOC4L POLA1 MAP1S RBPJ ZCCHC9 ATXN3 PCDH1 MPHOSPH8 NUCKS1 C1D APEX1 WRN FANCG VCX RPF2 NUFIP1 ARL4A MOB2 IFI35 UBTF NPM2 ZNF506 CDK4 POP4
ATXN1 NOL7 TSPYL2 ZFC3H1 CBX5 RPL13A SIRT2 EDF1 RSL24D1 DDX47 PPP1R12A CPS1 DDX24 FBLL1 HEATR1 NOP14 POLR2L RAD17 DDX31 RPL13 RBM15B CHD3 GOLGA3 TRAIP MYC
SPC24 RPL35 PIH1D1 CDKN2AIP VCX3B EXOSC4 GJB4 BEND3 NOM1 USP17L24 DHX9 BAZ2A FCF1 WEE1 CLN6 BYSL FMR1 PIDD1 MACROD2 GEMIN4 NOP16 RNF20 BATF3 CHD7 SAP30L
SPTY2D1 SPG11 WDR55 LDB2 PARP10 MEAF6 RPS14 EN2 KLF6 KRR1 E2F5 PLEKHM1 SETMAR THAP2 ADARB2 KATNBL1 BMS1 WDR75 ERGIC2 PHF1 POLR1B AKAP8 NGDN XRCC5 PARP2
SLC30A5 TRA2A RRP8 RBM4 MCM3 TAF1B NKRF MAGI1 AKAP11 ZNF655 UTP25 ARL2 KAT5 UBXN8 RBMX2 GNL2 ZNF593 SURF2 TNFSF13B TENT4A BMAL2 SCAF11 BCL6 RPL11 GRWD1
STAG2 DDX28 KLLN CDK5RAP3 CIPC GET3 TRIM27 ATXN1L CCNO CCNT1 PPM1D TOP2B SF3B3 COX7A2L IFI16 EXOSC3 DNAJC2 RMP64 ARFIP2 ADAD2 C6orf89 SRSF5 TCOF1 INO80E CSTB
EXOSC9 RPL19 ACTR6 UTP3 GCFC2 FLNA USP36 RELA PHF6 PML DEK TP53TG5 ZNF622 PANO1 COG7 DCAF13 MYCN NWD1 CD1E PHF8 MAPKBP1 EWSR1 RBMY1B PLK3 PDCD11
RBM28 SUMO1 SNRNP35 TERF1 WDR43 WDR3 AOPEP CPNE3 CAPG NPM3 RPL26 GTPBP4 SRPK2 VRK1 RBMY1E RIOX2 COX10 ORC4 TRIM68 KIF2B UTP6 CKAP5 SNX15 METTL18 MORF4L2
ABHD14B RPS25 RPL27 RASL11A NIFK TCEA1 MAD2L1BP NOP2 SELENBP1 ZNF146 ZCCHC4 STK24 PTPN6 UTP18 DNTTIP1 GNAI1 ZPR1 RPL34 EXOSC10 PINX1 MAGED2 NPM1 TMA16 GORAB NBN
NEK11 SDHAF2 ATF3 DOC2A POLR2E RABGEF1 MEAK7 REXO4 CENPP GPER1 SMARCA4 PDHA1 KAT6A XRCC1 DHX37 PRUNE2 EXOSC1 SMUG1 ZNF300 EXOSC5 DDX11 BAZ1B MYSM1 SMG6 L3MBTL1
DDX54 PPM1B CMPK1 DDX5 DIAPH2 NUCLEOLIN NRXN1 LRWD1 RRN3 RBBP5 GNL3 PYHIN1 PTBP1 RCN2 MCIDAS PYCARD L3MBTL3 EXOSC2 NOAZFP METTL1 DDX21 PIMREG DIMT1 TENT4B CCNY
RPS10 PES1 PLSCR1 MBIP VMP1 ZFP69B EXOSC8 HAUS7 KAT7 FOXI1 FANCD2 GZF1 NOL8 ZNF692 DHX33 NOLC1 MNDA LDOC1 SDHA METTL22 WDFY1 DDX55 MYBBP1A TAF1 WASHC2A
CCND2 POLR1C RRP7A ASIC2 DGKQ H1-5 INTS4 SIRT6 RPS19 METTL5 CYB561A3 KIF20B STON2 KDM7A HOMEZ SIX1 SLBP RRS1 TUT4 WDR12 BRWD1 TBL3 TAF15 UCHL5 GET4
SNU13 TAF1C TXN2 UPF3B LLPH CDC14A MARS1 FGF18 NAA50 FBXO25 SCD RPS7 MTX2 REXO5 ADAD1 ABL1 PRDM1 COIL UTP14A CCDC86 MAD2L2 HINFP RBL2 PYDC2 GLI2
NOL11 ZFY EIF6 PRKDC POLR1D NSUN5 TTC3 RIOX1 ARFGEF1 APTX EXOSC6 CASK XPC RPS6KA6 RRP1B MIF4GD CAPN3 ZNF202 PPM1E RRP12 MRPS15 TSG101 PRKRIP1 ERCC6 LETMD1
PUM3 MED1 PARP1 YY1AP1 TWIST2 NLRP1 POLR1A MYO10 SPATS2L MKI67 UTP20 TFIP11 POLR1H NOP56 WDR36 DNAJB9 TAF13 SIRT1 FMN2 RRP1 ENDOV RPL23A VPS51 POLR2F XPO6
DSN1 HOXD9 RDM1 ERI1 PHLDA1 TRIM41 BLM POMT2 POLN BUD23 FBXL22 SIRT7 JPT1 DOCK4 WDR46 ZCCHC7 GPRC5B POP5 NOVA1 PWP1 RPS9 RBMY1A1 RBMY1F MPHOSPH6 PIK3CB
RPS27A PAX9 ZNF397 RPL4 PDK3 DDX23 RPAP2 SPTBN1 NFX1 PAK1IP1 MRPS31 RGCC ZMYND8 PODXL PIM1 NSUN2 FEN1 RPL18 NOL9 TBCA RPL17 GLI3 NKX2-1 MRPS27 CDC14C
NUB1 RPL3 LOC101929977 POLR2A GEMIN2 OSBP HIRIP3 WDR82 SLC29A2 ETV6 MACROH2A1 PDHA2 RBM19 OARD1 RPP14 RNF213 NRIP1 KIAA0319L WDFY3 RPS3A ISG20 ALKBH2 KLHL7 S100A16 NOC3L
PNMA1 RBIS S100A13 NSUN5P1 TERT ZZZ3 VCX3A ZBED6 NANOG LOC100133315 NVL POLR1G NUDT16 CDK8 SKP2 CASP2 GTF3C1 DDRGK1 POU2F3 POLGARF ZFP91 N4BP1 MCM7 LIN28B NUSAP1
BNIP2 PARN INO80B CIAPIN1 TRAF7 MCM10 TXK SMC2 NOL6 DUX4L1 NEDD4 RPL7 MCM2 PELP1 RBM34 FAM193B ZEB2 CRADD CD180 NOC2L THUMPD3 UPF3A TAF5 ARID5A HSD3B2
DDX50 EMX1 ZC3H14 UBE2T TMEM179B DKC1 TRMT10A RUNX3 NAA10 ABT1 LYAR CDKN1A TAF1D MXI1 GABRG3 CCDC137 SPIN1 DNTTIP2 CDCA8 ATM SUZ12 ITGB4 AGPAT5 ATP8B2 POLR2H
RPS11 ZNF554 ANAPC11 PYM1 DEDD2 PRDM5 PA2G4 H1-10 GPRC5A ZCCHC8 MNX1 SNAPC3 GLE1 KRI1 MDN1 POLR1F JMJD6 XRN2 MRM2 GNAI3 GRB2 RRP36 POP7 EIF4A3 EXOSC7
RPL36 SERPINB13 ZNF346 XRCC6 DFFB RNF169 POLR2K TAOK2 TSPYL1 LTB4R2 OASL RARA PPID RAN CDC14B EBNA1BP2 SYNE1 PRMT6 HMGB2 RPS6 NMD3 PNKP ELL3 SDAD1 SMARCB1
RGS12 NOP58 MED27 RCL1 HABP4 WDR74 CEP85 FBL RPS19BP1 URB1 SF3B1 TSR1 NIN GON7 UBLCP1 KIF2A SFR1 NF2 AK5 TUT1 ZBTB14 SPPL2B SENP3 CTCF DDX27
SUV39H1 CUTC ABCB8 DIS3 DDX53 FAM32A SRSF9 MRPL40 CPT2 FXR1 P3H4 SRP54 IPPK MTUS1 IDH3G NIP7 SETD7 RPS3 PKMYT1 EMG1 CEMIP2 NACC2 EID3 POLR1E ANG
SMARCA5 UTP23 UTP4 IQSEC1 SCN5A RPL7A BRIX1 MDM2 CASP1 INKA2 GTF2H5 WASHC2C NOP53 FTSJ3 DCTN3 DDX18 RPL5 NARF DEDD SBDS AGTPBP1 UTP14C ZNF207 TOP2A PPP1CC
ARL14EP AIRIM CDCA7L AATF HNRNPR IGF2BP3 SRP19 ZNF16 ADARB1 FRG1 RPS6KA3 SURF6 RPS2 UTP11 PAFAH1B2 LSM6 ABCC4 EEF1A1 NAT10 ANP32B RSL1D1 ZFX RPP38 REXO2 ILF2
DDX56 ACSL5 XPO1 POP1 TOP1 MCRS1 ILF3 STAT1 DNAJC21 ABTB1 NSUN5P2 MPHOSPH10 ZNF175 TP53 RORA FILIP1 BCKDHB RETREG1 ZBTB33 NRDE2 HJURP RBM7

Link: http://amigo.geneontology.org/amigo/term/GO:0005730
